hydrolase activity, acting on acid anhydrides, in phosphorus-containing anhydrides
Candida tropicalis MYA-3404, Gene Ontology annotations

Catalysis of the hydrolysis of any acid anhydride which contains phosphorus.

Identifier: GO:0016818
Parent terms: is a hydrolase activity, acting on acid anhydrides
Child terms with annotated genes: pyrophosphatase activity (139)
Aspect: molecular function
Evidence codes: IEA electronic annotation

Genes annotated directly: enables, IEA (8):
- CTRG_01104 (HIRAN domain-containing protein)
- SKI2 (SKI complex RNA helicase subunit)
- CTRG_01218 (uncharacterized protein)
- ISW2 (DNA translocase)
- RAD3 (TFIIH/NER complex ATP-dependent 5'-3' DNA helicase subunit)
- CTRG_05135 (ATP-dependent RNA helicase)
- CTRG_03994 (chromatin-remodeling ATPase)
- CTRG_02522 (putative ATP-dependent RNA helicase)

Further genes annotated to more specific terms (139):
TEF1, MDL1, CTRG_02081, RAS1, CTRG_05023, CTRG_03582, SUP35, PXA1, RLI1, CDC48, FZO1, RHO3, PIM1, CTRG_02609, CTRG_06082, CDC6, CTRG_00667, GSP1, CTRG_03773, RIX7, CET1, CTRG_00503, CDR4, CTF18, CTRG_03416,
CTRG_03763, MODF, CTRG_00638, RAD51, GCD11, ORC4, ELF1, PXA2, TUB2, PHM5, CTRG_02518, CWH8, ATM1, MTG2, MEF2, GCN20, IPP1, SAR1, CTRG_02576, GDA1, AFG3, CTRG_03204, DNM1, DUT1, CDC47,
HIS4, CTRG_02517, CTRG_04369, RFC2, TUB1, CTRG_06068, ROA1, CTRG_01489, CTRG_03034, MCM3, TUB4, HSP104, RPT1, CTRG_00283, CTRG_02606, RFC1, RFC5, VPS1, TUF1, CTRG_03404, CTRG_01134, SNQ2, TEM1, DLH1, PEX6,
RPT4, RPT2, RPT5, CTRG_01205, CAF16, CTRG_03097, CEF3, SEC18, YTA6, CTRG_02526, CTRG_01499, CTRG_03209, CRL1, KRE30, MDN1, PMA1, CTRG_03731, MDL2, PR26, CTRG_04392, TEF2, PIF1, CTRG_02323, PEX1, CTRG_00286,
CTRG_01943, MSI3, VPS4, RIA1, CTRG_01147, GUA1, EFT2, CTRG_00756, RVB2, CTRG_01398, CTRG_04789, CTRG_02620, CTRG_04676, IFM1, SRP54, CTRG_04976, RPT6, MDR1, FUN12, CTRG_00753, ATP2, RSR1, CTRG_02798, CTRG_03526, SEC4,
SRP101, CTRG_04178, SNU114, ORC1, RAS2, ADP1, CTRG_05498, CDR2, RHB1, CTRG_02082, HST6, CTRG_00657, HSP78, YOR1
